Regulator: POLR2H (RNA polymerase II, I and III subunit H)
Species: Homo sapiens
Database: RegNetwork

Targets (11):
NFKBIB, POLR2A, POLR2B, POLR2C, POLR2D, POLR2E, POLR2G, POLR2H, POLR2I, POLR2K, POLR2L
